Gene set: TG(22:5(4Z,7Z,10Z,13Z,16Z)/22:4(7Z,10Z,13Z,16Z)/22:5(7Z,10Z,13Z,16Z,19Z))
Species: Homo sapiens
Database: Harmonizome dataset HMDB Metabolites of Enzymes
Link: http://www.hmdb.ca/metabolites/HMDB55082
Set type: metabolite
Association: protein-metabolite associations by manual literature curation
Measurement: association by literature curation

Genes (34):
MOGAT2, CES1, MTTP, PNLIP, CPT1A, CPT2, APOB, MOGAT3, APOE, APOA4, APOA1, LIPF, LIPA, CEL, PNLIPRP2, MOGAT1, LIPE, PNPLA4, MGLL, DGAT1, LPL, PLB1, PNLIPRP1, PNPLA3, SLC27A1,
APOA5, APOC3, CETP, P4HB, LIPG, CD36, DGAT2, CPT1B, LIPC
